# disease of metabolism

Organism: Mus musculus
Source: Rat Genome Database disease ontology annotations
Further genes annotated only to more specific terms: 4065
Evidence codes: IAGP association of genotype and phenotype; IEP expression pattern; ISO sequence orthology

A disease that involves errors in metabolic processes of building or degradation of molecules.

Genes annotated directly (20):
- Adrb2 (adrenergic receptor, beta 2): susceptibility, ISO PMID:16082424
- Ahr (aryl-hydrocarbon receptor): ISO from CTD PMID:25768209
- Baat (bile acid-Coenzyme A: amino acid N-acyltransferase): susceptibility, ISO PMID:12704386
- Crp (C-reactive protein, pentraxin-related): ISO from CTD PMID:19131468
- Dsg1a (desmoglein 1 alpha): ISO from CTD PMID:23974871
- Ephx1 (epoxide hydrolase 1, microsomal): ISO PMID:12878321
- Esrra (estrogen related receptor, alpha): ISO from CTD PMID:16515477
- Etfdh (electron transferring flavoprotein, dehydrogenase): ISO from CTD PMID:17050691
- Hspa8 (heat shock protein family A (Hsp70) member 8): ISO PMID:10469394
- Htr2a (5-hydroxytryptamine (serotonin) receptor 2A): ISO from CTD PMID:19142110
- Ins2 (insulin II): ISO from CTD PMID:19131468; ISO PMID:22151886
- Lmna (lamin A): ISO from ClinVar PMID:28492532
- Nbn (nibrin): ISO PMID:9590180
- Pon1 (paraoxonase 1): ISO from CTD PMID:28396702
- Pparg (peroxisome proliferator activated receptor gamma): ISO from CTD PMID:19589179
- Ptpn11 (protein tyrosine phosphatase, non-receptor type 11): IAGP from MouseDO
- Srebf1 (sterol regulatory element binding transcription factor 1): IEP PMID:10600799 | susceptibility, ISO PMID:18692268
- Srebf2 (sterol regulatory element binding factor 2): IEP PMID:10600799
- Tjp2 (tight junction protein 2): susceptibility, ISO PMID:12704386
- Upb1 (ureidopropionase, beta): ISO from CTD PMID:18853477

Genes annotated directly: ISO from ClinVar (4):
- Pts (6-pyruvoyl-tetrahydropterin synthase)
- Cpt1a (carnitine palmitoyltransferase 1a, liver)
- Col4a1 (collagen, type IV, alpha 1)
- Spg11 (SPG11, spatacsin vesicle trafficking associated)

Identifier: DOID:0014667
Synonyms: metabolic disease; metabolic diseases; thesaurismoses; thesaurismosis
Parent terms: is a Nutritional and Metabolic Diseases
Child terms with annotated genes: mineral metabolism disease (333); acquired metabolic disease (1852); phosphorus metabolism disease (34); lipid metabolism disorder (1019); inherited metabolic disorder (3037); Proteostasis Deficiencies (570); Wasting Syndrome (4); Metabolic Bone Diseases (254); Metabolic Skin Diseases (53); Malabsorption Syndromes (157); Water-Electrolyte Imbalance (124); Metabolic Brain Diseases (463); Metabolic Syndrome (168); Hyperlactatemia (2); Acid-Base Imbalance (166); DNA Repair-Deficiency Disorders (205)
